Transcription factor: POGK (pogo transposable element derived with KRAB domain)
Species: Homo sapiens
Database: ChEA3 tissue library, innate immunity
Content: genes co-expressed with the factor in samples of this tissue

Co-expressed genes (299):
UBE3C, THAP12, ARFGEF2, MTPN, ZHX1, TAF5L, HEATR1, PRPF8, XRN2, ABCB10, CNOT1, AHNAK, TSSK5P, AHCTF1, TOMM70, RP3-468K18.6, NUP153, ZBTB33, ICE1, MTREX, UHMK1, TRUB1, ARFGEF1, EPRS1, PIGCP1,
PAK2, MAPK1, PDS5A, WASHC5, NUP205, CBL, PPIP5K2, IPO7, NNT, DCAF7, DYRK2, TRRAP, TOPBP1, KCTD20, GTF2I, URB2, STRN, RP11-177C12.1, DCLRE1A, NUFIP2, IARS2, VPS50, MIEF1, PARP4, ATP2A2,
AQR, NARS1, MED23, TGFBRAP1, GCN1, DDI2, XPO1, NOP9, SCAF11, WAPL, BLTP2, CTAGE7P, ATMIN, CRYBG3, GEMIN5, COPA, NIN, HACD2, BAZ1B, UTP20, DDB1, NSD1, NSF, LCP1, TASOR2,
CTCF, MTDH, TRIP12, DIAPH1, EPB41L2, GANAB, WDR82, VN1R83P, PRRC1, RNF169, EDEM3, USP10, CLTC, BIVM-ERCC5, BTBD1, INO80, IQGAP1, ACAP2, AKAP1, PAPOLA, ESYT2, UBQLN1, CSE1L, DARS2, PIGN,
AP1G1, MTRR, EIF4G1, HSPA8, DDX46, TASOR, SP1, CTD-2561J22.2, MTOR, ZNF318, WRN, ACTR2, QTRT2, CCDC88A, VIRMA, DHX9, FAM20B, STT3B, SKIC3, MTMR12, ZFP91, TMED8, PDCD11, MLLT10, ALX3,
PRR14L, OTULIN, EFCAB14, ARF3, API5, IDE, SEC31A, ADAT1, BICD2, SACM1L, EIF4G2, ATP11B, FAM120A, XPO7, PRKDC, UBA2, DSTNP1, MBTPS1, LBR, ZNF217, HEATR5B, ROCK1, ANKRD13A, CHD1L, TRAPPC8,
ZBED4, MLEC, DNM1L, BIRC6, NCKAP1L, HMGCR, BRI3BP, ACLY, ATAD2, ZNF137P, DCAF1, SFMBT2, CAPRIN1, FAM81A, NCAPD3, SF3B3, MNX1, CAND1, DHX15, ANAPC1, PIKFYVE, SMC2, HIPK1, GLT1D1, SIGLEC29P,
ABCE1, TRAPPC11, PRAC2, TBX20, CBFB, ZNF443, SF3B1, SOS2, RP4-657E11.10, SIGLEC28P, SLC25A30, WDR3, NDC1, IARS1, PRP4K, CORO1C, AP4E1, TGOLN2, XK, POLR3B, CS, IFITM5, SMARCAD1, TMX2P1, DOCK11,
GINS1, IKZF1, TMEM245, G3BP1, RBL1, MCM3AP, FAR1, VARS1, DOCK8, MAPK14, CASP8AP2, SNX18P7, LPGAT1, IREB2, XPO5, SLC7A6, TRAPPC10, ASXL2, ANKRD40, HTT, AGGF1P2, ANKRD17, LMBRD2, DNAJC13, PGAM5,
DCAF12, RAD23B, GAS2, TPM3, MTR, SDAD1, CEP350, XPO4, MACROH2A1, SRPK1, DDX18, CYB5B, POLR2B, ITCH, LRRC8D, RAB3GAP2, MON2, QSER1, PBRM1, XRCC5, FOXN3, UBR3, BAIAP2L1, TFDP1, AC005682.6,
PAN2, ABHD2, ASCC3, KDM1B, SEL1L, TUBB, MAT2A, UBN1, LARS2, RP11-540B6.3, MAN2A1, SLC35B4, MAP3K2, RP11-415I12.2, CCT5, AFF1, ZNRF2P2, DNAJC21, TCL1B, PUS7, RBL2, HOXB4, SNRNP200, RP11-520B13.8, STS,
OSBPL8, TUBA8, WDR7, HSP90AB1, DUSP5P1, ESYT1, SLC25A46, LARP1, SETD7, ADO, TMPO, TPP2, DPP8, PBK, OSBPL11, AGPS, TIMELESS, RANBP2, NOM1, USP1, HSPA9, NKD2, RP11-325P15.1, ZNF705EP
